GO term: positive regulation of Rho protein signal transduction
Species: Sus scrofa
Database: Gene Ontology annotations
Description: Any process that activates or increases the frequency, rate or extent of Rho protein signal transduction.
Identifier: GO:0035025
Synonyms: up regulation of Rho protein signal transduction; up-regulation of Rho protein signal transduction; upregulation of Rho protein signal transduction
Parent terms: is a regulation of Rho protein signal transduction; is a positive regulation of small GTPase mediated signal transduction
Regulates: positively regulates Rho protein signal transduction
Aspect: biological process
Evidence codes: IBA biological aspect of ancestor; IEA electronic annotation; ISS sequence or structural similarity

Genes annotated directly (7):
- ABRA (actin binding Rho activating protein): involved in, IEA; IBA
- ARHGEF3 (Rho guanine nucleotide exchange factor 3): involved in, IBA
- F1SCI4: involved in, IBA
- F2R (coagulation factor II thrombin receptor): involved in, ISS; IEA
- F2RL1 (F2R like trypsin receptor 1): involved in, ISS; IBA; IEA
- NET1 (neuroepithelial cell transforming 1): involved in, IBA
- RTN4R (reticulon 4 receptor): involved in, IBA; IEA

Genes annotated directly: involved in, IEA (14):
ARHGEF10, TEK, ARRB1, GPR55, SEMA4D, PLXNB1, ERBB2, ROBO1, F11R, ARHGEF5, ARHGEF15, GPR4, FERMT2, FXR1
